Organism: Mus musculus
Source: Enrichr
Each entry lists genes associated with a phenotype.

Decreased Bone Mineral Density Of Vertebrae MP:0021186: Il11, Chsy1, Flnb, Fgf2, Ppib, Fgfr3, Phex
Decreased Bone Stiffness MP:0013639: Slc24a3, Stim1, Lrp5, Snx10, Fgfr3, Pls3, Ppard, Runx3
Decreased Brain Cholesterol Level MP:0010161: Srebf2, Hfe, Sc5d, Apoe, Mbp, Npc1, Dhcr7
Decreased Brain Ependyma Motile Cilium Length MP:0030964: Hoatz, Trip6, Ulk4, Jhy, Bbs7, Ak9
Decreased Brain Ependyma Motile Cilium Number MP:0030966: Arl6, Trip6, Cfap70, Cwh43, Jhy, Bbs7, Pfdn5
Decreased Brown Fat Lipid Droplet Number MP:0009137: Mc2r, Plac8, Taf7l, Plin1, Arid5b, Pparg
Decreased Capillary Density MP:0020329: Prokr1, Pdgfb, Cdc42ep1, Psen1, Wasf2, Apln, Vegfa
Decreased Cardiomyocyte Apoptosis MP:0003223: Mapk9, Mapk8, Mapkapk2, Bnip3, Ptpn11, Acp1, Bach1
Decreased Cell Migration MP:0011805: Cdc42ep1, Btbd7, Esyt2, Sox10, Nox1, Bcas3, Hhipl1, Cd22
Decreased Cellular Hemoglobin Content MP:0008956: Spta1, Epb41, Slc11a2, Ank1, Sptb, TMEM14B, Jak1, Slc25a37
Decreased Cellular Sensitivity To Ionizing Radiation MP:0004228: Chek2, Nbn, Atm, Ip6k2, Mre11a, Trp53, Mdm2, TP63
Decreased Central Memory CD8 Positive, Alpha-Beta T Cell Number MP:0010848: Ptprc, Nckap1l, Stat2, Il2rb, Elmo1, Bcl3, Cd44
Decreased Channel Response Intensity MP:0003488: Kcnt1, Kcnh6, Cacna2d1, Kcna5, Cacna1e, Hcn2
Decreased Chemical Nociceptive Threshold MP:0008532: Gria2, Gria1, Grin2a, Slc12a6, Kcna1, Asic3, Pitx3, Esr2
Decreased Cholesterol Efflux MP:0003193: Nceh1, Abca1, Abca12, Rxrb, Apoa1, Hp, Abcg1, Apof
Decreased Circulating Ferritin Level MP:0011891: Atp4a, Kcne2, Ccdc198, Cckbr, Umod, Dgkz
Decreased Circulating Interleukin-1 Alpha Level MP:0008639: Il1a, Il22, Mmp25, Casp4, Slc6a14, Tnf
Decreased Circulating Interleukin-12 Level MP:0008618: Il22, Trpm2, Cebpb, Il6, Flt3, Ifngr1, Npy1r, Il12a
Decreased Circulating Interleukin-18 Level MP:0008636: Pycard, Ccdc92, Il1r1, Casp4, Nlrp6, F2rl1, Nlrp3, Il18
Decreased Circulating Noradrenaline Level MP:0005664: Epas1, Egln3, Ffar3, Bmal1, Npas2, Nr3c1
Decreased Circulating Thyroid-Stimulating Hormone Level MP:0005119: Prop1, Vgf, Dio3, Trh, Igsf1, Cga
Decreased Circulating Unsaturated Transferrin Level MP:0011897: Cckbr, Pkn2, Slc40a1, Wars1, Ldlr, Lrp1b, Oplah, Wdr45
Decreased Common Lymphocyte Progenitor Cell Number MP:0013893: Snrnp40, Satb1, Lmbr1l, ZNF292, Ociad1, Pdia6
Decreased Compact Bone Volume MP:0010965: Ighm, Postn, Slc10a7, Notch2, Prdm5, Jak1
Decreased Dendritic Spine Length MP:0020511: Frmd5, Supt16, Cul3, Filip1, Bbs5, Bbs4
Decreased Dendritic Spine Number MP:0021018: Supt16, Vcp, Foxo6, Csmd3, Rnf112, Inka2, Ip6k3
Decreased Dentate Gyrus Size MP:0012460: Kdm4b, Cul3, Adcy3, Dgcr8, Ube3b, Arid1b, Zbtb20
Decreased Depression-Related Behavior MP:0014413: Frzb, Gabbr2, Fzd3, Gabbr1, Camk2a, Fam3d, Fkbp5, Gpr158
Decreased Diameter Of Tibia MP:0008156: Egr2, P2rx7, Cant1, Klf10, Lrp5, Runx2
Decreased Ear Pigmentation MP:0011279: Oca2, Mc1r, Kitl, Kit, Mitf, Tyr, Lyst
Decreased Embryonic Cilium Number MP:0013197: Clxn, Dnaaf2, Intu, Cc2d2a, B9d1, Mks1
Decreased Embryonic Neuroepithelium Primary Cilium Number MP:0013214: Ccp110, Cep164, Tctn3, Ppp1r35, Cep152, Cc2d2a
Decreased Endometrial Gland Number MP:0009096: Hoxa11, Fzd1, Lhcgr, Ash1l, Npc1, Esr1, Cenpb
Decreased Fatty Acid Beta-Oxidation MP:0014174: Adipoq, THUMPD3-AS1, Adck2, Slc52a3, Oma1, Mtln
Decreased Fetal Derived Definitive Erythrocyte Cell Number MP:0011243: Ing5, Ccbe1, Ikzf1, Jarid2, Cpeb4, Mcm3
Decreased Fibroblast Chemotaxis MP:0020416: Cav1, Spp1, Ager, Plec, Nfkb2, Arhgef7
Decreased Gamma-Aminobutyric Acid Level MP:0030733: Ptprt, Gad2, Gad1, Aspa, Prodh, Rora, Slc25a12, Slc38a3
Decreased Gamma-Delta Intraepithelial T Cell Number MP:0008351: Ccl25, Abcb1b, Lck, Ptprc, Ccr9, Ikzf1
Decreased Glomerular Capillary Number MP:0011359: Pdgfrb, Foxc2, Pkhd1, Gdnf, Rrm2b, Itga3, Fbln1, Vegfa
Decreased Glutathione Level MP:0012604: Pon3, Cth, Gclm, Ggt1, Lias, Nfe2l2

Collection: MGI Mammalian Phenotype Level 4 2024
